Disease: mitochondrial complex III deficiency nuclear type 1
Species: Drosophila melanogaster
Database: Alliance of Genome Resources disease annotations
Description: A mitochondrial complex III deficiency characterized by onset at birth of lactic acidosis, hypotonia, hypoglycemia, failure to thrive, encephalopathy, and delayed psychomotor development and that has material basis in homozygous or compound heterozygous mutation in the nuclear-encoded BCS1L gene on chromosome 2q35.
Identifier: DOID:0080111
Synonyms: MC3DN1
Parent terms: is a mitochondrial complex III deficiency
Evidence codes: IEA electronic annotation

Associated genes (1):
- Bcs1 (Bcs1 chaperone): implicated, CEA (P{TRiP.HMC03437}unspecified) PMID:34274978; CEA (P{KK102306}unspecified) PMID:34274978 | implicated via orthology, IEA based on BCS1 (Sce), BCS1L (Hsa), Bcs1l (Mmu)
